Organism: Rattus norvegicus
Source: Gene Ontology annotations
Aspect: biological process
Evidence codes: IDA direct assay; IEA electronic annotation; ISO sequence orthology; ISS sequence or structural similarity

Genes annotated directly (8):
- Akr1d1 (aldo-keto reductase family 1, member D1): involved in, ISO
- Apoe (apolipoprotein E): acts upstream of or within, ISO
- Cyp27a1 (cytochrome P450, family 27, subfamily a, polypeptide 1): involved in, ISS; IEA; ISO
- Cyp39a1 (cytochrome P450, family 39, subfamily a, polypeptide 1): acts upstream of or within, ISO
- Cyp46a1 (cytochrome P450, family 46, subfamily a, polypeptide 1): involved in, IEA; ISO
- Cyp7a1 (cytochrome P450 family 7 subfamily A member 1): acts upstream of or within, ISO | involved in, IDA PMID:1694852; IEA
- Hsd3b7 (hydroxy-delta-5-steroid dehydrogenase, 3 beta- and steroid delta-isomerase 7): involved in, IDA PMID:16081591
- Scarb1 (scavenger receptor class B, member 1): acts upstream of or within, ISO

GO term: cholesterol catabolic process
The chemical reactions and pathways resulting in the breakdown of cholesterol, cholest-5-en-3 beta-ol, the principal sterol of vertebrates and the precursor of many steroids, including bile acids and steroid hormones.
Identifier: GO:0006707
Synonyms: cholesterol breakdown; cholesterol catabolism; cholesterol degradation
Parent terms: is a cholesterol metabolic process; is a sterol catabolic process; is a alcohol catabolic process
